Therapeutic Target Database, clinical trial target

Drugs by highest clinical status
Phase 1: AK107 (inhibitor); NLG919 (modulator)


Target: Immune checkpoint (ICH)
